microRNA set: malonate catabolic process (GO:0090410)
Species: Mus musculus
Database: miEAA, GO Annotations indirect mature

microRNAs (4):
- mmu-miR-466f-3p
- mmu-miR-669c-3p
- mmu-miR-466q
- mmu-miR-467f
